Organism: Xenopus tropicalis
Source: Alliance of Genome Resources disease annotations
Evidence codes: IEA electronic annotation

Associated genes (2):
- fbn1 (fibrillin 1): implicated via orthology, IEA based on fbn1 (Dre)
- prss56 (serine protease 56): implicated via orthology, IEA based on prss56 (Dre)

Further genes annotated to more specific terms (53):
vps13b nyx loxl3 mfrp grk1 grm8l mhc2-dab lama2 sag colec11 lrit3 col1a1 primpol vdr gucy2d cacna1f arr3 trpm1 chn1 gnb3 sco2 rasgrf1 gpr179 col2a1 pde6b
p4ha2 foxl2 slitrk6 mmp2 pax6 vps13a cpsf1 parl adora2a bmp4 mafb nog slc39a5 lrp2 cabp4 hgf trpv3 lum lrpap1 sall4 gnat1 gzf1 rho znf644 slc24a1
vps13c myrf igf1

Disease: refractive error
Deviations from the average or standard indices of refraction of the eye through its dioptric or refractive apparatus.
Identifier: DOID:9835
Synonyms: ametropia; ametropias; refractive disorder; refractive disorders; refractive errors
Parent terms: is a eye disease
Child terms with annotated genes: myopia (45); hyperopia (9)
